GO term: fatty acyl-[ACP] hydrolase activity
Species: Xenopus laevis
Database: Gene Ontology annotations
Description: Catalysis of the reaction: a fatty acyl-[ACP] + H2O = a fatty acid + H+ + holo-[acyl-carrier protein].
Identifier: GO:0016297
Synonyms: acyl-[acyl-carrier protein] hydrolase activity; acyl-[acyl-carrier-protein] hydrolase activity; acyl-ACP hydrolase activity; acyl-ACP thioesterase activity
Parent terms: is a thiolester hydrolase activity
Aspect: molecular function
Evidence codes: IEA electronic annotation

Genes annotated directly (2):
- olah.L (oleoyl-ACP hydrolase L homeolog): enables, IEA
- fasn.L (fatty acid synthase L homeolog): enables, IEA
